# Abnormality of the sphenoid sinus

Organism: Homo sapiens
Source: Human Phenotype Ontology gene annotations

An abnormality of the sphenoid sinus, one of the mucosa-lined, normally air-filled paranasal sinuses of the bones of the skull. The sphenoid sinus is located within the sphenoid bone.

Genes with this phenotype in their diseases (2):
- MAN2B1 (mannosidase alpha class 2B member 1): Alpha-mannosidosis, infantile form (ORPHA:309282, occasional)
- NF1 (neurofibromin 1): Neurofibromatosis type 1 due to NF1 mutation or intragenic deletion (ORPHA:363700, occasional); 17q11 microdeletion syndrome (ORPHA:97685, occasional)

Identifier: HP:0430022
Synonyms: Abnormality of the sphenoidal sinus
Parent terms: is a Abnormal paranasal sinus morphology
